GOBP_OLFACTORY_BULB_INTERNEURON_DIFFERENTIATION
Homo sapiens, MSigDB 2026.2.Hs, GO biological process

olfactory bulb interneuron differentiation

Exact source: GO:0021889

Members (6):
WNT5A ROBO2 ROBO1 ERBB4 SLIT2 SALL1
